GO term: signal peptidase complex
Species: Xenopus tropicalis
Database: Gene Ontology annotations
Description: A protein complex that is located in the endoplasmic reticulum membrane and cleaves the signal sequence from precursor proteins following their transport out of the cytoplasmic space.
Identifier: GO:0005787
Parent terms: is a membrane protein complex; is a endoplasmic reticulum protein-containing complex; is a serine-type endopeptidase complex; part of endoplasmic reticulum membrane
Aspect: cellular component
Evidence codes: IBA biological aspect of ancestor; IEA electronic annotation

Genes annotated directly: part of, IEA; IBA (5):
spcs1 spcs2 sec11c sec11a spcs3
